Gene set: nqo2
Species: Homo sapiens
Database: Harmonizome dataset GeneRIF Biological Term Annotations
Description: NAD(P)H dehydrogenase, quinone 2. This gene encodes a member of the thioredoxin family of enzymes. It is a cytosolic and ubiquitously expressed flavoprotein that catalyzes the two-electron reduction of quinone substrates and uses dihydronicotinamide riboside as a reducing coenzyme. Mutations in this gene have been associated with neurodegenerative diseases and several cancers. Alternative splicing results in multiple transcript variants. [provided by RefSeq, Mar 2014] (NCBI Entrez Gene Database, 4835)
Set type: biological term
Association: gene-biological term associations from literature-supported statements describing functions of genes
Measurement: association by literature curation

Genes (8):
CCND1, MTHFR, NFE2L2, NQO1, NQO2, SOD2, SOD3, TP53
